# tracheal primordium

Organism: Drosophila melanogaster
Source: Alliance of Genome Resources curated wild-type expression

Primordium of a single tracheal metamere of the embryonic/larval tracheal system from its appearance as a placode during stage 11 to the completion of fusion with adjacent tracheal metameres in stage 15/16. There are 10 pairs of tracheal primordia - one pair in each segment from T2 to A8. Each tracheal primordium originates as a slight depression in the lateral ectoderm during stage 10 known as a tracheal placode. During stage 11, these placodes invaginate to form tracheal pits that elongate and branch. These pits close over during stage 13. Fusion of tracheal primordia begins at stage 14 with fusion of the dorsal trunk primordia and is complete by early stage 16.

Genes expressed here (192):
- AdamTS-B: (embryonic stage 11, RNA in situ); (embryonic stage 12, RNA in situ)
- Akt: (embryonic stage 11, in situ reporter) PMID:11740943
- alphaCOP: (embryonic stage 12, RNA in situ); (embryonic stage 11, RNA in situ)
- apt: (embryonic stage 11, immunohistochemistry) PMID:9384592; (embryonic stage 11, RNA in situ) PMID:9384592; 9 more
- ara: (embryonic stage 12, RNA in situ); (embryonic stage 11, RNA in situ)
- ASPP (Ankyrin-repeat, SH3-domain, and Proline-rich-region containing Protein): (embryonic stage 12, RNA in situ); (embryonic stage 11, RNA in situ)
- ATP7: (embryonic stage, immunohistochemistry) PMID:16251357
- bai: (embryonic stage 12, RNA in situ); (embryonic stage 11, RNA in situ)
- bero: (embryonic stage 12, RNA in situ); (embryonic stage 11, RNA in situ)
- beta-Spec: (embryonic stage 13, immunohistochemistry) PMID:7925008; (embryonic stage 12, immunohistochemistry) PMID:7925008; 3 more
- bib: (embryonic stage 12, RNA in situ); (embryonic stage 11, RNA in situ)
- BicD: (embryonic stage 12, RNA in situ); (embryonic stage 11, RNA in situ)
- bnl: (embryonic stage 12, RNA in situ); (embryonic stage 11, RNA in situ)
- boi: (embryonic stage 11, RNA in situ); (embryonic stage 12, RNA in situ)
- bou: (embryonic stage 11, RNA in situ); (embryonic stage 12, RNA in situ)
- brk: (embryonic stage 12, RNA in situ); (embryonic stage 11, RNA in situ)
- Btk: (embryonic stage 12, RNA in situ); (embryonic stage 11, RNA in situ)
- btl: (embryonic stage 10, immunohistochemistry) PMID:1849109; (embryonic stage 13, RNA in situ) PMID:9374395; 19 more
- Cda4 (Chitin deacetylase-like 4): (embryonic stage 12, RNA in situ); (embryonic stage 11, RNA in situ)
- CG10479: (embryonic stage 12, RNA in situ); (embryonic stage 11, RNA in situ)
- CG11069: (embryonic stage 11, RNA in situ); (embryonic stage 12, RNA in situ)
- CG11200: (embryonic stage 12, RNA in situ); (embryonic stage 11, RNA in situ)
- CG11696 (uncharacterized protein): (embryonic stage 12, RNA in situ); (embryonic stage 11, RNA in situ)
- CG11905: (embryonic stage 11, RNA in situ); (embryonic stage 12, RNA in situ)
- CG12009: (embryonic stage 12, RNA in situ); (embryonic stage 11, RNA in situ)
- CG12581: (embryonic stage 12, RNA in situ); (embryonic stage 11, RNA in situ)
- CG12592: (embryonic stage 12, RNA in situ); (embryonic stage 11, RNA in situ)
- CG1273: (embryonic stage 11, RNA in situ); (embryonic stage 12, RNA in situ)
- CG13300: (embryonic stage 12, RNA in situ); (embryonic stage 11, RNA in situ)
- CG1440: (embryonic stage 11, RNA in situ); (embryonic stage 12, RNA in situ)
- CG16786: (embryonic stage 12, RNA in situ); (embryonic stage 11, RNA in situ)
- CG16959: (embryonic stage 12, RNA in situ); (embryonic stage 11, RNA in situ)
- CG17646: (embryonic stage 11, RNA in situ); (embryonic stage 12, RNA in situ)
- CG18507: (embryonic stage 11, RNA in situ); (embryonic stage 12, RNA in situ)
- CG18549: (embryonic stage 11, RNA in situ); (embryonic stage 9, RNA in situ); 2 more
- CG2310: (embryonic stage 12, RNA in situ); (embryonic stage 11, RNA in situ)
- CG31121: (embryonic stage 11, RNA in situ); (embryonic stage 12, RNA in situ)
- CG31523: (embryonic stage 11, RNA in situ); (embryonic stage 12, RNA in situ)
- CG32276: (embryonic stage 12, RNA in situ); (embryonic stage 11, RNA in situ)
- CG33111: (embryonic stage 12, RNA in situ); (embryonic stage 11, RNA in situ)
- CG34056: (embryonic stage 13, RNA in situ) PMID:18985719
- CG3777: (embryonic stage 11, RNA in situ); (embryonic stage 12, RNA in situ)
- CG4045: (embryonic stage 12, RNA in situ); (embryonic stage 11, RNA in situ)
- CG4115: (embryonic stage 12, RNA in situ); (embryonic stage 11, RNA in situ)
- CG42507: (embryonic stage 11, RNA in situ); (embryonic stage 12, RNA in situ)
- CG4440: (embryonic stage 12, RNA in situ); (embryonic stage 11, RNA in situ)
- CG5885: (embryonic stage 12, RNA in situ); (embryonic stage 11, RNA in situ)
- CG6418: (embryonic stage 11, RNA in situ); (embryonic stage 12, RNA in situ)
- CG6565: (embryonic stage 12, RNA in situ); (embryonic stage 11, RNA in situ)
- CG6847: (embryonic stage 11, RNA in situ); (embryonic stage 12, RNA in situ)
- CG8312: (embryonic stage 11, RNA in situ); (embryonic stage 12, RNA in situ)
- CG9143: (embryonic stage 12, RNA in situ); (embryonic stage 9, RNA in situ); 2 more
- CG9338: (embryonic stage 12, RNA in situ); (embryonic stage 11, RNA in situ)
- CG9372: (embryonic stage 11, RNA in situ); (embryonic stage 12, RNA in situ)
- chrb: (embryonic stage 12, RNA in situ); (embryonic stage 11, RNA in situ)
- Cht10: (embryonic stage 11, RNA in situ); (embryonic stage 12, RNA in situ)
- Cht5: (embryonic stage 12, RNA in situ); (embryonic stage 11, RNA in situ)
- cib: (embryonic stage 11, RNA in situ); (embryonic stage 12, RNA in situ)
- Coop: (embryonic stage 12, RNA in situ); (embryonic stage 11, RNA in situ)
- crb: (embryonic stage 11, immunohistochemistry) PMID:21172808; (embryonic stage 10, immunohistochemistry) PMID:21172808
- CrebA: (embryonic stage 11, RNA in situ); (embryonic stage 12, RNA in situ)
- crok: (embryonic stage 11, RNA in situ); (embryonic stage 12, RNA in situ)
- Cul3: (embryonic stage 12, RNA in situ); (embryonic stage 11, RNA in situ)
- CycB: (embryonic stage 11, RNA in situ); (embryonic stage 12, RNA in situ)
- dap: (embryonic stage 11, RNA in situ); (embryonic stage 12, RNA in situ)
- Dcp-1: (embryonic stage 11, RNA in situ); (embryonic stage 12, RNA in situ)
- Delta: (embryonic stage 12, RNA in situ); (embryonic stage 11, RNA in situ)
- Dg: (embryonic stage 11, RNA in situ); (embryonic stage 12, RNA in situ)
- DnaJ-1: (embryonic stage 11, RNA in situ); (embryonic stage 12, RNA in situ)
- dnd: (embryonic stage 11, RNA in situ); (embryonic stage 12, RNA in situ)
- dpy: (embryonic stage 11, RNA in situ); (embryonic stage 12, RNA in situ)
- dysf: (embryonic stage 12, RNA in situ); (embryonic stage 11, RNA in situ)
- E(spl)m2-BFM: (embryonic stage 11, RNA in situ); (embryonic stage 12, RNA in situ)
- E5: (embryonic stage 9, RNA in situ); (embryonic stage 10, RNA in situ); 2 more
- east: (embryonic stage 10, transcript expression) PMID:1426631; (embryonic stage 10, RNA in situ) PMID:1426631
- eca: (embryonic stage 11, RNA in situ); (embryonic stage 12, RNA in situ)
- elB: (embryonic stage 12, RNA in situ); (embryonic stage 11, RNA in situ)
- ems: (embryonic stage 11, RNA in situ); (embryonic stage 9, RNA in situ); 2 more
- ergic53: (embryonic stage 11, RNA in situ); (embryonic stage 12, RNA in situ)
- Esp: (embryonic stage 11, RNA in situ); (embryonic stage 12, RNA in situ)
- exp: (embryonic stage 12, RNA in situ); (embryonic stage 11, RNA in situ)
- Fib: (embryonic stage 11, RNA in situ); (embryonic stage 12, RNA in situ)
- fj: (embryonic stage 12, RNA in situ); (embryonic stage 11, RNA in situ)
- fng: (embryonic stage 11, RNA in situ); (embryonic stage 12, RNA in situ)
- ft: (embryonic stage 11, RNA in situ); (embryonic stage 12, RNA in situ)
- fus: (embryonic stage 11, RNA in situ); (embryonic stage 12, RNA in situ)
- Gasp: (embryonic stage 12, RNA in situ); (embryonic stage 11, RNA in situ)
- geko: (embryonic stage 12, RNA in situ); (embryonic stage 11, RNA in situ)
- Gli: (embryonic stage 11, RNA in situ); (embryonic stage 12, RNA in situ)
- GluRIIC: (embryonic stage 12, RNA in situ); (embryonic stage 11, RNA in situ)
- Gnpnat: (embryonic stage 11, RNA in situ); (embryonic stage 12, RNA in situ)
- goe: (embryonic stage 10, RNA in situ) PMID:25420147; (embryonic stage 9, RNA in situ) PMID:25420147; 2 more
- grh: (embryonic stage 11, RNA in situ); (embryonic stage 12, RNA in situ)
- Grp170: (embryonic stage 11, RNA in situ); (embryonic stage 12, RNA in situ)
- heph: (embryonic stage 11, RNA in situ); (embryonic stage 12, RNA in situ)
- Hex-A: (embryonic stage 12, RNA in situ); (embryonic stage 11, RNA in situ)
- Hmu: (embryonic stage 11, RNA in situ); (embryonic stage 12, RNA in situ)
- Hr78: (embryonic stage 11, RNA in situ); (embryonic stage 12, RNA in situ)
- Hs6st: (embryonic stage 11, RNA in situ); (embryonic stage 12, RNA in situ)
- Inx2: (embryonic stage 11, RNA in situ); (embryonic stage 12, RNA in situ)
- ITP: (embryonic stage 11, RNA in situ); (embryonic stage 12, RNA in situ)
- jbug: (embryonic stage 11, RNA in situ); (embryonic stage 12, RNA in situ)
- jing: (embryonic stage 15, immunohistochemistry) PMID:12015288; (late extended germ band stage, in situ reporter) PMID:12015288; 27 more
- Jupiter: (embryonic stage 12, RNA in situ); (embryonic stage 11, RNA in situ)
- KdelR: (embryonic stage 12, RNA in situ); (embryonic stage 11, RNA in situ)
- kkv: (embryonic stage 12, RNA in situ); (embryonic stage 11, RNA in situ)
- knk: (embryonic stage 12, RNA in situ); (embryonic stage 11, RNA in situ)
- knrl: (embryonic stage 11, RNA in situ); (embryonic stage 12, RNA in situ)
- kuk (kugelkern): (embryonic stage 11, RNA in situ); (embryonic stage 12, RNA in situ)
- Lac: (embryonic stage 12, RNA in situ); (embryonic stage 11, RNA in situ)
- LanA: (embryonic stage 12, RNA in situ); (embryonic stage 11, RNA in situ)
- larp: (embryonic stage 11, RNA in situ); (embryonic stage 12, RNA in situ)
- link: (embryonic stage 12, RNA in situ); (embryonic stage 11, RNA in situ)
- loco (locomotion defects): (embryonic stage 11, RNA in situ); (embryonic stage 12, RNA in situ)
- Lrch: (embryonic stage 12, RNA in situ); (embryonic stage 11, RNA in situ)
- Lrt: (embryonic stage 12, RNA in situ); (embryonic stage 11, RNA in situ)
- mfas: (embryonic stage 11, RNA in situ); (embryonic stage 12, RNA in situ)
- MFS3: (embryonic stage 12, RNA in situ); (embryonic stage 11, RNA in situ)
- Mipp1: (embryonic stage 12, RNA in situ); (embryonic stage 11, RNA in situ)
- Mkp3: (embryonic stage 11, RNA in situ); (embryonic stage 12, RNA in situ)
- mld: (embryonic stage 12, RNA in situ); (embryonic stage 11, RNA in situ)
- mmy (mummy): (embryonic stage 11, RNA in situ); (embryonic stage 12, RNA in situ)
- Moe: (embryonic stage 11, RNA in situ); (embryonic stage 12, RNA in situ)
- mtd: (embryonic stage 11, RNA in situ); (embryonic stage 12, RNA in situ)
- Myc: (embryonic stage 11, RNA in situ); (embryonic stage 12, RNA in situ)
- Nep4: (embryonic stage 11, RNA in situ); (embryonic stage 12, RNA in situ)
- noc: (embryonic stage 12, RNA in situ) PMID:8289824; (embryonic stage 10, RNA in situ) PMID:8289824; 3 more
- Np: (embryonic stage 11, in situ reporter) PMID:30601807; (embryonic stage 11, RNA in situ) PMID:30601807
- nw: (embryonic stage 11, RNA in situ); (embryonic stage 12, RNA in situ)
- nxf2: (embryonic stage 12, RNA in situ); (embryonic stage 11, RNA in situ)
- obst-A: (embryonic stage 12, RNA in situ); (embryonic stage 11, RNA in situ)
- ogre: (embryonic stage 12, RNA in situ); (embryonic stage 11, RNA in situ)
- pasi1: (embryonic stage 11, RNA in situ); (embryonic stage 12, RNA in situ); 1 more
- pasi2: (embryonic stage 10, RNA in situ) PMID:26329602
- pdm2: (embryonic stage 11, RNA in situ); (embryonic stage 10, transcript expression) PMID:1685891; 1 more
- peb: (embryonic stage 11, RNA in situ); (embryonic stage 10, RNA in situ); 6 more
- Pex1: (embryonic stage 12, RNA in situ); (embryonic stage 11, RNA in situ)
- Prx4: (embryonic stage 11, RNA in situ); (embryonic stage 12, RNA in situ)
- Ptp4E: (embryonic stage 11, RNA in situ); (embryonic stage 12, RNA in situ)
- Pura: (embryonic stage 12, RNA in situ); (embryonic stage 11, RNA in situ)
- pyd: (embryonic stage 12, RNA in situ); (embryonic stage 11, RNA in situ)
- Rab23: (embryonic stage 12, RNA in situ); (embryonic stage 11, RNA in situ)
- rau: (embryonic stage 11, RNA in situ); (embryonic stage 12, RNA in situ)
- rho: (embryonic stage 11, RNA in situ); (embryonic stage 12, RNA in situ); 1 more
- rl: (embryonic stage 10, immunohistochemistry) PMID:10457022; (embryonic stage 10, immunohistochemistry) PMID:15572130; 1 more
- sala: (embryonic stage 11, RNA in situ); (embryonic stage 9, RNA in situ); 2 more
- salm (spalt major): (embryonic stage 11, in situ reporter) PMID:10704851; (embryonic stage 12, in situ reporter) PMID:10704851; 7 more
- salr: (embryonic stage 12, RNA in situ); (embryonic stage 11, RNA in situ)
- sano (serrano): (embryonic stage 12, RNA in situ); (embryonic stage 11, RNA in situ)
- Sarm: (embryonic stage 11, RNA in situ); (embryonic stage 12, RNA in situ)
- scrib: (embryonic stage 11, RNA in situ); (embryonic stage 12, RNA in situ)
- Sdc (Syndecan): (embryonic stage 11, RNA in situ); (embryonic stage 12, RNA in situ)
- sdt: (embryonic stage 9, RNA in situ); (embryonic stage 12, RNA in situ); 2 more
- Sec61alpha: (embryonic stage 12, RNA in situ); (embryonic stage 11, RNA in situ)
- Sec61beta: (embryonic stage 12, RNA in situ); (embryonic stage 11, RNA in situ)
- serp: (embryonic stage 11, RNA in situ); (embryonic stage 12, RNA in situ)
- shg: (embryonic stage 12, RNA in situ); (embryonic stage 11, RNA in situ)
- Shrm: (embryonic stage 12, RNA in situ); (embryonic stage 11, RNA in situ)
- sle: (embryonic stage 12, RNA in situ); (embryonic stage 11, RNA in situ)
- slmb: (embryonic stage 12, RNA in situ); (embryonic stage 11, RNA in situ)
- smash: (embryonic stage 11, RNA in situ); (embryonic stage 12, RNA in situ)
- sn: (embryonic stage 12, RNA in situ); (embryonic stage 11, RNA in situ)
- Spn43Aa: (embryonic stage 11, RNA in situ); (embryonic stage 12, RNA in situ)
- sprt: (embryonic stage 11, RNA in situ); (embryonic stage 12, RNA in situ)
- sqh: (embryonic stage 11, immunohistochemistry) PMID:20920606
- Src42A (Src oncogene at 42A): (embryonic stage 11, immunohistochemistry) PMID:18305002
- SrpRalpha: (embryonic stage 12, RNA in situ); (embryonic stage 11, RNA in situ)
- Stat92E: (embryonic stage 11, RNA in situ); (embryonic stage 12, RNA in situ)
- step: (embryonic stage 12, RNA in situ); (embryonic stage 11, RNA in situ)
- stg: (embryonic stage, in situ reporter); (embryonic stage 12, in situ reporter) PMID:10101114; 3 more
- stumps: (embryonic stage 9, RNA in situ) PMID:9809073; (embryonic stage 11, RNA in situ); 2 more
- Tapdelta: (embryonic stage 12, RNA in situ); (embryonic stage 11, RNA in situ)
- tgo: (embryonic stage 12, RNA in situ); (embryonic stage 11, RNA in situ)
- tkv: (embryonic stage 12, RNA in situ); (embryonic stage 11, RNA in situ) PMID:7720555; 1 more
- TppII: (embryonic stage 11, RNA in situ); (embryonic stage 12, RNA in situ)
- TRAM (TRAM): (embryonic stage 11, RNA in situ); (embryonic stage 12, RNA in situ)
- trh (trachealess): (embryonic stage 14, in situ reporter) PMID:10970878; (embryonic stage, RNA in situ) PMID:12798300; 17 more
- Trl (Trithorax-like): (embryonic stage 12, RNA in situ); (embryonic stage 11, RNA in situ)
- Tsf2: (embryonic stage 12, RNA in situ); (embryonic stage 11, RNA in situ)
- tsl (torso-like): (embryonic stage 11, RNA in situ); (embryonic stage 12, RNA in situ)
- ttk: (embryonic stage 12, RNA in situ); (embryonic stage 11, RNA in situ)
- Uba5: (embryonic stage 12, RNA in situ); (embryonic stage 11, RNA in situ)
- Unc-115a: (embryonic stage 12, RNA in situ); (embryonic stage 11, RNA in situ)
- vari: (embryonic stage 12, RNA in situ); (embryonic stage 11, RNA in situ)
- vvl: (embryonic stage 10, RNA in situ) PMID:1680380; (embryonic stage 10, RNA in situ) PMID:20171201; 14 more
- wake: (embryonic stage 11, RNA in situ); (embryonic stage 9, RNA in situ); 2 more
- wgn: (embryonic stage 12, RNA in situ); (embryonic stage 11, RNA in situ)
- wrm1: (embryonic stage 11, RNA in situ); (embryonic stage 12, RNA in situ)
- wrm2: (embryonic stage 12, RNA in situ); (embryonic stage 11, RNA in situ)
- Xbp1: (embryonic stage 11, RNA in situ); (embryonic stage 12, RNA in situ)
- Zmynd8: (embryonic stage 12, RNA in situ); (embryonic stage 11, RNA in situ)
- ZnT63C: (embryonic stage 12, RNA in situ); (embryonic stage 11, RNA in situ)

Further genes annotated to more specific terms (49):
- tld (tolloid)
- form3 (formin 3)
- prd (paired)
- Doa (Darkener of apricot)
- upd1 (unpaired 1)
- sas (stranded at second)
- CG10936 (uncharacterized protein)
- dnt (doughnut on 2)
- tal-2A (tarsal-less 2A)
- 18w (18 wheeler)
- unpg (unplugged)
- hh (hedgehog)
- Pgant2 (Polypeptide N-Acetylgalactosaminyltransferase 2)
- zfh2 (Zn finger homeodomain 2)
- asrij (asrij)
- aft (adrift)
- nmo (nemo)
- rdx (roadkill)
- ImpL2 (Ecdysone-inducible gene L2)
- scb (scab)
- Mvl (Malvolio)
- Tom (Twin of m4)
- mew (multiple edematous wings)
- Socs36E (Suppressor of cytokine signaling at 36E)
- Rab11 (Rab11)
- vn (vein)
- emc (extra macrochaetae)
- aPKC (atypical protein kinase C)
- dome (domeless)
- aop (anterior open)
- wdp (windpipe)
- cv (crossveinless)
- SP1029 (SP1029)
- arm (armadillo)
- tal-AA (tarsal-less AA)
- CG11370 (uncharacterized protein)
- tal-3A (tarsal-less 3A)
- robo2 (roundabout 2)
- lola (longitudinals lacking)
- Fur1 (Furin 1)
- veli (veli)
- e (ebony)
- hry (hairy)
- ci (cubitus interruptus)
- abd-A (abdominal A)
- ptc (patched)
- ine (inebriated)
- kni (knirps)
- tal-1A (tarsal-less 1A)

Identifier: FBbt:00005037
Synonyms: P2 TrachP
Parent terms: is a developing embryonic structure; is a primordium; is a dorsal ectoderm derivative; part of presumptive embryonic/larval tracheal system
Child terms with annotated genes: mesothoracic tracheal primordium (1); metathoracic tracheal primordium (1); abdominal tracheal primordium (1); tracheal pit (91)
